Organism: Mus musculus
Source: Mouse Genome Informatics, Mammalian Phenotype annotations of single-gene genotypes

Genes whose perturbation gives this phenotype (185):
- Tbc1d20: Tbc1d20<bs>/Tbc1d20<bs> PMID:3955134
- Pithd1: Pithd1<tm1Ohi>/Pithd1<tm1Ohi> PMID:31915251; Pithd1<em1Osb>/Pithd1<em1Osb> PMID:31915251
- Armc2: Armc2<em1Pfr>/Armc2<em1Pfr> PMID:30686508
- Spem2: Spem2<em1Smoc>/Spem2<em1Smoc> PMID:38421455
- Kcng4: Kcng4<tm1(KOMP)Vlcg>/Kcng4<tm1(KOMP)Vlcg> PMID:27677211
- Galntl5: Galntl5<tm1Nari>/Galntl5<+> PMID:24398516
- Crem: Crem<tm1Saco>/Crem<+> PMID:8600391
- Pick1: Pick1<tm1Rlh>/Pick1<tm1Rlh> PMID:19258705
- Sun5: Sun5<em1Wli>/Sun5<em1Wli> PMID:28945193
- Tbc1d21: Tbc1d21<tm1.1Yhln>/Tbc1d21<tm1.1Yhln> PMID:32976492
- Spaca1: Spaca1<tm1.1Osb>/Spaca1<tm1.1Osb> PMID:22949614
- Neurl1a: Neurl1a<tm1Led>/Neurl1a<tm1Led> PMID:11585928
- Mtmr14: Mtmr14<tm1Ckq>/Mtmr14<tm1Ckq> PMID:30412589
- Styx: Styx<tm1Jedi>/Styx<tm1Jedi> PMID:11842224
- Taf7l: Taf7l<tm1.1Jw>/Y PMID:17242199
- Gnrhr: Gnrhr<tm1Bhr>/Gnrhr<tm1Bhr> PMID:24324164
- Prss21 (serine protease 21): Prss21<tm1Anta>/Prss21<tm1Anta> PMID:19571264
- Esr1 (estrogen receptor 1 (alpha)): Esr1<tm1Ksk>/Esr1<tm1Ksk> PMID:8895349
- Tex19.1: Tex19.1<tm1.2Ics>/Tex19.1<tm1.2Ics> PMID:23674551
- Elovl2: Elovl2<tm1Jaco>/Elovl2<+> PMID:21106902
- Cetn1: Cetn1<tm1.1Wbae>/Cetn1<tm1.1Wbae> PMID:23641067
- Kpna2: Kpna2<em1Alfon>/Kpna2<em1Alfon> PMID:37456838
- Ing2: Ing2<tm1.1Ccha>/Ing2<tm1.1Ccha> PMID:21124965
- Spatc1l: Spatc1l<em1Choc>/Spatc1l<em1Choc> PMID:30026308
- Hadh: Hadh<em1Jgao>/Hadh<em1Jgao> PMID:36398584
- Hmga2: Hmga2<em1Sson>/Hmga2<em1Sson> PMID:34878116
- Actl7b: Actl7b<tm1(KOMP)Vlcg>/Actl7b<tm1(KOMP)Vlcg> PMID:36617158
- Ccdc62: Ccdc62<repro29>/Ccdc62<repro29> PMID:28339613; Ccdc62<em1Jxia>/Ccdc62<em1Jxia> PMID:28339613
- Ccdc34: Ccdc34<em1Fzg>/Ccdc34<em1Fzg> PMID:34348960
- Adcy10: Adcy10<tm1Lex>/Adcy10<tm1Lex> PMID:16054031
- Iqch: Iqch<em2Alfon>/Iqch<em2Alfon> PMID:36975404
- Wdr11: Wdr11<Gt(Ayu21-KBW205)Imeg>/Wdr11<Gt(Ayu21-KBW205)Imeg> PMID:29263200
- Spag16: Spag16<tm2Jfs>/Spag16<tm2Jfs> PMID:16382026
- Camk4: Camk4<tm1Arm>/Camk4<tm1Arm> PMID:10932193
- Gtsf1: Gtsf1<tm1Miya>/Gtsf1<tm1Miya> PMID:19735653
- Zpbp2: Zpbp2<tm1Zuk>/Zpbp2<tm1Zuk> PMID:17664285
- Pms2: Pms2<tm1Lisk>/Pms2<tm1Lisk> PMID:20624957
- Septin4: Septin4<tm1Hs>/Septin4<tm1Hs> PMID:15737931
- Hipk4: Hipk4<tm1b(KOMP)Mbp>/Hipk4<tm1b(KOMP)Mbp> PMID:32163033
- Cabcoco1: Cabcoco1<em1Gaof>/Cabcoco1<em1Gaof> PMID:37601242
- Agbl5: Agbl5<tm1.2Ics>/Agbl5<tm1.2Ics> PMID:30635446
- Adad1: Adad1<tm1Reb>/Adad1<tm1Reb> PMID:15649457
- Spata46: Spata46<tm1Itl>/Spata46<tm1Itl> PMID:27488028
- Meig1: Meig1<tm1Shpi>/Meig1<tm1Shpi> PMID:20004656
- Cnih4: Cnih4<tm1a(EUCOMM)Hmgu>/Cnih4<tm1a(EUCOMM)Hmgu> PMID:36657507
- Csnk2a2: Csnk2a2<tm1Dcs>/Csnk2a2<tm1Dcs> PMID:10471512
- Prm1: Prm1<tm1Eddy>/Prm1<+> PMID:11326282
- Cep72: Cep72<em1Lmgg>/Cep72<em1Lmgg> PMID:36277211
- Ttc21a: Ttc21a<em1Fzh>/Ttc21a<em1Fzh> PMID:30929735
- Ift56: Ift56<hop-hpy>/Ift56<hop-hpy> PMID:872193
- Prss50: Prss50<em1Cajj>/Prss50<em1Cajj> PMID:33913480
- Elapor1: Elapor1<tm1Lex>/Elapor1<tm1Lex>
- Osbp2: Osbp2<tm1Arai>/Osbp2<tm1Arai> PMID:24245814
- t: t<w2>/t<w2> PMID:9674995; t<w8>/t<w8> PMID:9674995
- Ube2b: Ube2b<tm1Jhjh>/Ube2b<tm1Jhjh> PMID:8797826
- repro50: repro50/repro50
- Prnd: Prnd<tm1Aag>/Prnd<tm1Aag> PMID:12110578; Prnp/Prnd<tm1Aag>/Prnp/Prnd<tm1Aag> PMID:15007175
- Ccdc38: Ccdc38<em1Cya>/Ccdc38<em1Cya> PMID:35587122
- Ido1: Ido1<tm1Alm>/Ido1<tm1Alm> PMID:21189261
- repro54: repro54/repro54
- Ccdc146 (coiled-coil domain containing 146): Ccdc146<em1Cya>/Ccdc146<em1Cya> PMID:38038747
- Spata16: Spata16<em2Osb>/Spata16<em2Osb> PMID:29065458
- Oca2: Oca2<p-s>/Oca2<p-s> PMID:14402638
- Cadm1: Cadm1<tm1.2Brd>/Cadm1<tm1.2Brd> PMID:16611999; Cadm1<tm1Mrkm>/Cadm1<tm1Mrkm> PMID:16612000; Cadm1<tm1Momo>/Cadm1<tm1Momo> PMID:16382161
- Cstf2t: Cstf2t<tm1Ccma>/Cstf2t<tm1Ccma> PMID:18077340
- Vps13b: Vps13b<tm1.2Ics>/Vps13b<tm1.2Ics> PMID:31218450
- Prnp: Prnp/Prnd<tm1Aag>/Prnp/Prnd<tm1Aag> PMID:15007175
- Ncoa2: Ncoa2<tm1.2Ipc>/Ncoa2<tm1.2Ipc> PMID:12138202
- Tpgs1: Tpgs1<Gt(ROSA22)Sor>/Tpgs1<Gt(ROSA22)Sor> PMID:12242242
- Dcaf17: Dcaf17<tm1.1Assi>/Dcaf17<tm1.1Assi> PMID:29907856
- Sirt1: Sirt1<tm1Mcby>/Sirt1<tm1Mcby> PMID:12482959
- Npc1: Npc1<m1N>/Npc1<m1N> PMID:16850391
- Fhl5: Fhl5<tm1Saco>/Fhl5<tm1Saco> PMID:15247423
- repro51: repro51/repro51
- Spag6l: Spag6l<tm1Jfs>/Spag6l<tm1Jfs> PMID:12167721
- Ube2j1: Ube2j1<tm1.2Hpl>/Ube2j1<tm1.2Hpl> PMID:25320092
- Lvs: Lvs/Lvs<+> PMID:1946451
- Baz1a: Baz1a<tm1.1Sky>/Baz1a<tm1.1Sky> PMID:24244200
- Catsper4: Catsper4<tm1Clph>/Catsper4<tm1Clph> PMID:17227845
- Spmap2: Spmap2<Tg(PDE5A)1Ynk>/Spmap2<Tg(PDE5A)1Ynk> PMID:10747865
- Atp1a4: Atp1a4<tm1Itl>/Atp1a4<tm1Itl> PMID:21187400
- Ccnyl1 (cyclin Y-like 1): Ccnyl1<tm1a(EUCOMM)Wtsi>/Ccnyl1<tm1a(EUCOMM)Wtsi> PMID:26305884
- Golga3: Golga3<repro27>/Golga3<repro27> PMID:23495255
- Xpo4: Xpo4<em1Gshan>/Xpo4<+> PMID:36182935
- Hmgb2: Hmgb2<tm1Meb>/Hmgb2<tm1Meb> PMID:11262228
- Catsperd: Catsperd<tm1.1Clph>/Catsperd<tm1.1Clph> PMID:21224844
- Cfap65 (cilia and flagella associated protein 65): Cfap65<em1Yqt>/Cfap65<em1Yqt> PMID:34231842
- Agpat3: Agpat3<tm1a(EUCOMM)Wtsi>/Agpat3<tm1a(EUCOMM)Wtsi> PMID:28578315
- repro49: repro49/repro49
- Reep6: Reep6<em2Ruch>/Reep6<em2Ruch> PMID:32101290
- Atat1: Atat1<tm1.2Phep>/Atat1<tm1.2Phep> PMID:23748901
- Spata6: Spata6<tm1a(KOMP)Wtsi>/Spata6<tm1a(KOMP)Wtsi> PMID:25605924
- Lrguk (leucine-rich repeats and guanylate kinase domain containing): Lrguk<Kaos>/Lrguk<Kaos> PMID:25781171
- Fshr: Fshr<tm1Saco>/Fshr<tm1Saco> PMID:15973687
- Prr19: Prr19<em1Atot>/Prr19<em1Atot> PMID:32555348
- Agfg1: Agfg1<tm1Jvd>/Agfg1<tm1Jvd> PMID:11711676
- Prss55: Prss55<em1Huizh>/Prss55<em1Huizh> PMID:33417308
- swm2: swm2/swm2 PMID:16920728
- Bmi1: Bmi1<tm1Brn>/Bmi1<tm1Brn> PMID:29559852
- Dpcd: Dpcd/Poll<Gt(OST280355)Lex>/Dpcd/Poll<Gt(OST280355)Lex> PMID:20080492
- Iqcg: Iqcg<esgd12d>/Iqcg<esgd12d>
- Catsper3: Catsper3<tm1Clph>/Catsper3<tm1Clph> PMID:17227845
- repro47: repro47/repro47
- Agtpbp1: Agtpbp1<pcd-Btlr>/Agtpbp1<pcd-Btlr>
- Mfsd6l (major facilitator superfamily domain containing 6-like): Mfsd6l<em1Fzh>/Mfsd6l<em1Fzh> PMID:38909778
- Zdhhc19: Zdhhc19<em1Mngx>/Zdhhc19<em1Mngx> PMID:34897408
- Cfap119: Cfap119<em1Gaof>/Cfap119<em1Gaof> PMID:37601242
- Tulp2: Tulp2<em1Zfhu>/Tulp2<em1Zfhu> PMID:40009443
- Jund: Jund<tm1Mya>/Jund<tm1Mya> PMID:10654608
- Wdr62: Wdr62<tm3a(EUCOMM)Hmgu>/Wdr62<tm3a(EUCOMM)Hmgu> PMID:34059773
- Fbxo7: Fbxo7<tm1a(EUCOMM)Wtsi>/Fbxo7<tm1a(EUCOMM)Wtsi> PMID:30840666
- Dzip1: Dzip1<em1Yxc>/Dzip1<em1Yxc> PMID:32051257
- Tssk3: Tssk3<em1Amsa>/Tssk3<em1Amsa> PMID:34623009; Tssk3<em2Amsa>/Tssk3<em2Amsa> PMID:34623009; Tssk3<em3Amsa>/Tssk3<em3Amsa> PMID:34623009; 1 more
- repro3: repro3/repro3 PMID:16920728
- Adgrg2: Adgrg2<tm1Bend>/Y PMID:15367682
- Ttll5: Ttll5<tm1.1N>/Ttll5<tm1.1N> PMID:23558686
- Arsa: Arsa<tm1Gie>/Arsa<tm1Gie> PMID:21965315
- Rnf133: Rnf133<em1Zuk>/Rnf133<em1Zuk> PMID:35831855
- Brdt (bromodomain, testis-specific): Brdt<tm1Djw>/Brdt<tm1Djw> PMID:17728347
- Bscl2: Bscl2<tm1.2Gliu>/Bscl2<tm1.2Gliu> PMID:24778225
- Spata20: Spata20<Tn(pb-Act-RFP)1.1Zhu>/Spata20<Tn(pb-Act-RFP)1.1Zhu> PMID:29247744
- Poc1b (POC1 centriolar protein B): Poc1b<em1Xjzha>/Poc1b<em1Xjzha> PMID:37070736
- Rara: Rara<tm1Ipc>/Rara<tm1Ipc> PMID:15901285
- Psme4: Psme4<tm1Slek>/Psme4<tm1Slek> PMID:16581775
- Clip1: Clip1<tm1Gal>/Clip1<tm1Gal> PMID:16230537
- Gmcl1 (germ cell-less, spermatogenesis associated 1): Gmcl1<tm1Nkn>/Gmcl1<tm1Nkn> PMID:12556490; Gmcl1<Gt(OST6847)Lex>/Gmcl1<Gt(OST6847)Lex> PMID:12556490
- hem6: hem6/hem6 PMID:18780836
- Chd5: Chd5<tm1.2Gmbr>/Chd5<tm1.2Gmbr> PMID:24252660
- Cfap43: Cfap43<em1Pfr>/Cfap43<em1Pfr> PMID:29449551
- Hook1: Hook1<azh>/Hook1<azh> PMID:12075009
- Ncoa5: Ncoa5<tm1Hxia>/Ncoa5<+> PMID:31664153
- Tnp2: Tnp2<tm1Mzh>/Tnp2<tm1Mzh> PMID:11585907; Tnp2<tm1Wen>/Tnp2<tm1Wen> PMID:11385107
- Arrdc5 (arrestin domain containing 5): Arrdc5<em1Oat>/Arrdc5<em1Oat> PMID:37069147
- Cep131: Cep131<Gt(CC0635)Wtsi>/Cep131<Gt(CC0635)Wtsi> PMID:24415959
- Rxrb: Rxrb<tm1Ipc>/Rxrb<tm1Ipc> PMID:8557197
- Ccdc183: Ccdc183<em1Osb>/Ccdc183<em1Osb> PMID:37882665
- Lztfl1: Lztfl1<tm1e(KOMP)Wtsi>/Lztfl1<tm1e(KOMP)Wtsi> PMID:34023333
- Arl2bp: Arl2bp<em1Visu>/Arl2bp<em1Visu> PMID:31425546
- Septin12: Septin12<em1Lych>/Septin12<em1Lych> PMID:35547809
- Cox7b2 (cytochrome c oxidase subunit 7B2): Cox7b2<em1Smtb>/Cox7b2<em1Smtb> PMID:34326397
- Wipf3: Wipf3<tm1Tta>/Wipf3<tm1Tta> PMID:17573773
- repro19: repro19/repro19
- Ddhd1: Ddhd1<tm1.1Katn>/Ddhd1<tm1.1Katn> PMID:24599962
- Nup210l: Nup210l<Tg(Gt(ROSA)26Sor-EGFP)130910Eps>/Nup210l<Tg(Gt(ROSA)26Sor-EGFP)130910Eps> PMID:20034429
- Cdc14a: Cdc14a<em1Jgao>/Cdc14a<em1Jgao> PMID:32679235; Cdc14a<tm1a(EUCOMM)Hmgu>/Cdc14a<tm1b(EUCOMM)Hmgu> PMID:29293958; Cdc14a<tm1b(EUCOMM)Hmgu>/Cdc14a<tm1b(EUCOMM)Hmgu> PMID:29293958; 1 more
- repro2: repro2/repro2 PMID:16920728
- Fyn (Fyn proto-oncogene, Src family tyrosine kinase): Fyn<tm1Sor>/Fyn<tm1Sor> PMID:21918125
- Hoatz: Hoatz<em1Seta>/Hoatz<em1Seta> PMID:32248064
- Katnal2 (katanin p60 subunit A-like 2): Katnal2<em1Zhlu>/Katnal2<em1Zhlu> PMID:34096614
- Galnt3: Galnt3<tm1Mjec>/Galnt3<tm1Mjec> PMID:19213845; Galnt3<tm1Tok>/Galnt3<tm1Tok> PMID:23052838
- Ide: Ide<tm1a(EUCOMM)Wtsi>/Ide<tm1a(EUCOMM)Wtsi> PMID:30807788
- Spink2: Spink2<Gt(327A6)Cmhd>/Spink2<Gt(327A6)Cmhd> PMID:21705336
- Fsip1: Fsip1<em1Nali>/Fsip1<em1Nali> PMID:33901807
- Spem1: Spem1<tm1Wyan>/Spem1<tm1Wyan> PMID:17426145
- Ttll9 (tubulin tyrosine ligase-like family, member 9): Ttll9<tm1Seto>/Ttll9<tm1Seto> PMID:27257088
- Ggnbp1: Ggnbp1<em1Lchao>/Ggnbp1<em1Lchao> PMID:32139124
- Lcn8: Lcn8<em1Jgao>/Lcn8<em1Jgao> PMID:33631677
- Sypl1 (synaptophysin like 1): Sypl1<tm1b(KOMP)Wtsi>/Sypl1<tm1b(KOMP)Wtsi> PMID:37607933
- Dcun1d1: Dcun1d1<Gt(RRR261)Byg>/Dcun1d1<Gt(RRR261)Byg> PMID:30653527
- Alkbh5: Alkbh5<tm1.1Klng>/Alkbh5<tm1.1Klng> PMID:23177736
- Cnot7: Cnot7<tm1Tno>/Cnot7<tm1Tno> PMID:15107851
- Tsks: Tsks<em1Osb>/Tsks<em1Osb> PMID:36881620
- Parp11: Parp11<tm1(KOMP)Vlcg>/Parp11<tm1(KOMP)Vlcg> PMID:25673562
- Cep128: Cep128<em1Fzh>/Cep128<em1Fzh> PMID:35296684; Cep128<em2Fzh>/Cep128<em2Fzh> PMID:35296684; Cep128<em3Fzh>/Cep128<em3Fzh> PMID:35296684
- Cfap44: Cfap44<em1Pfr>/Cfap44<em1Pfr> PMID:29449551; Cfap44<em1Pfr>/Cfap44<+> PMID:29449551
- Egr4: Egr4<tm1Jmi>/Egr4<tm1Jmi> PMID:10529423
- Tgfb2: Tgfb2<tm1Doe>/Tgfb2<+> PMID:12220125
- Brwd1: Brwd1<repro5>/Brwd1<repro5> PMID:18353305
- Spata3: Spata3<em1Sbbx>/Spata3<em1Sbbx> PMID:33669425
- Prm2: Prm2<tm1Eddy>/Prm2<+> PMID:11326282
- H1f7 (H1.7 linker histone): H1f7<tm1Yoni>/H1f7<tm1Yoni> PMID:16055721
- Cep78: Cep78<em2Gpt>/Cep78<em2Gpt> PMID:36206347; Cep78<em1Xjg>/Cep78<em1Xjg> PMID:36756949
- Serpina5: Serpina5<tm1Gei>/Serpina5<tm1Gei> PMID:11120760
- Styxl1: Styxl1<em1Xjg>/Styxl1<em1Xjg> PMID:38168070; Styxl1<em2Xjg>/Styxl1<em2Xjg> PMID:38168070
- Cct6b: Cct6b<em1Jsha>/Cct6b<em1Jsha> PMID:34141486
- Rpl39l: Rpl39l<em1Hqi>/Rpl39l<em1Hqi> PMID:34825148
- Ttll1: Ttll1<Gt(OST372941)Lex>/Ttll1<Gt(OST372941)Lex> PMID:20442420
- Ahr: Ahr<tm1.2Arte>/Ahr<tm1.2Arte> PMID:24174576
- Cep70: Cep70<em1Qiao>/Cep70<em1Qiao> PMID:33980814
- Smpd1: Smpd1<tm1Esc>/Smpd1<tm1Esc> PMID:12213735
- Nectin2: Nectin2<tm1Smu>/Nectin2<tm1Smu> PMID:12801998; Nectin2<tm1Vrr>/Nectin2<tm1Vrr> PMID:10733589
- Nphp1: Nphp1<tm1.1Hung>/Nphp1<tm1.1Hung> PMID:18684731
- Cfap47: Cfap47<em1Fzh>/Y PMID:33472045
- Zpbp (zona pellucida binding protein): Zpbp<tm1Zuk>/Zpbp<tm1Zuk> PMID:17664285; Zpbp<tm1Zuk>/Zpbp<+> PMID:17664285
- Mlx: Mlx<tm1.2Rne>/Mlx<tm1.2Rne> PMID:34669700

Further genes annotated to more specific terms (241):
Ttc29, Rabl2, Cyp19a1, Iqub, Dnah10, Kpna4, Garin5b, Garin2, Ccdc181, Lancl1, Ccdc42, inft8, Krt19, Garin3, Dlec1, Tysnd1, Guf1, Vdac3, Spesp1, repro16, Gpx5, Gba2, Tssk6, Taf4b, Cdk16,
Ccin, Dcaf8, Aspm, Dnah2, repro17, Cfap57, Tmprss12, Cabyr, Ccdc136, repro24, Armc12, Cnbd2, Akap3, Selenop, Smap2, repro26, Cfap97d1, Foxi1, Drc5, Foxj1, Kdm3a, Slc72a1, Tpte, Henmt1, Dnah8,
Tekt4, Gt(ROSA)26Sor, rsph, Cmtm4, Misfa, Fam50b, Actl9, Mff, Enkd1, Ak7, Entpd5, Cyp17a1, Drc7, Garin5a, Pdcl2, Ttc6, Dynlt2a1, Nf1, Tmem225, Tmc7, Eno4, repro28, Actl7a, Dnaaf6rt, repro10,
Mkks, Foxn1, Akap4, Tmem232, Golga2, Gpx4, M1ap, Ehd1, Cfap61, Tex44, Grid2, Pfn4, Herc4, repro20, inft9, Orai1, Pla2g3, Dpy19l2, Tnp1, Cabs1, Ros1, Fabp9, Ccdc157, Bcorl1, Ankrd31,
Pcsk4, Rimklb, Bbs1, Ppp1cc, Ppp3cc, Cfap54, Bbof1, Ccdc28a, Garin4, Acrbp, Jam3, Vps13a, Kmt2e, Qki, Ct55, Slc26a8, Garin1b, repro13, Tekt2, Slirp, Fbxo24, Aurkc, inft4, Stk33, Sec23ip,
Tdrp, Gsk3a, Slc9a8, Best1, Arl6, Gorasp2, Mkrn2, Cfap70, Pafah1b1, Irgc, Dspd, Izumo3, Spag17, Pip5k1a, Odf1, Zfp628, Tmf1, Axdnd1, Pmfbp1, repro15, repro21, Dnali1, 4930463O16Rik, Brd7, Odf4,
Rsph6a, Tbpl1, Capza3, Drc1, Ap1g1, Wfs1, Cfap69, Dnah17, Cfap52, Nme5, Cfap58, Pfn3, Spata33, Odf2, Cylc1, Rfx2, Bbs2, Oaz3, Tssk4, Capstert, Zfp42, Fkbp4, Adam7, Nsun7, Cfap157,
Ccdc188, Lrrc23, Bbs4, Efcab9, Sgms1, Rsph1, Lrp8, Cd59b, Tex46, Tent5c, Spast, Fsip2, Tent5d, Adad2, Vps54, Kcnj6, Ccdc87, Akap9, Cul4a, Rapgef6, Rimbp3, Dynlt2b, Actrt1, Fads2, Katnb1,
Ggnbp2, Ccdc63, Gk2, Taldo1, Lrrc46, Ppp3r2, Sox30, Spef2, Fam170a, Iqcn, Cib4, Tdrd5, Ica1l, Iftap, Gopc, Tekt3, Adgb, Bbs5, Cntln, Sun3, Cfap206, Setx, Qrich2, Dnhd1, Tmem203,
Bbs7, Cfap53, Teshl, AU040320, Prss54, Mns1, Fam209, Spag4, Garin1a, Kpna6, Gykl1, Trim41, Ssmem1, Emc10, Ccdc159, Slc22a14

Phenotype: teratozoospermia
presence of structurally anomalous spermatozoa in the semen; malformations include the physical bending of the sperm to produce kinks or bends
Identifier: MP:0005578
Synonyms: teratospermia
Parent terms: is a abnormal gametes; is a abnormal spermatogenesis; is a abnormal male germ cell morphology
Child terms with annotated genes: abnormal sperm flagellum morphology (296); abnormal sperm head morphology (271)
